regulation of supramolecular fiber organization (GO:1902903)
Homo sapiens, miEAA, GO Annotations indirect mature

microRNAs (12):
hsa-miR-135b-3p, hsa-miR-203a-3p, hsa-miR-222-3p, hsa-miR-26b-5p, hsa-miR-3674, hsa-miR-3929, hsa-miR-4438, hsa-miR-4478, hsa-miR-5680, hsa-miR-6806-5p, hsa-miR-92a-3p, hsa-miR-92b-3p
